Relations of Homo sapiens ARID3C in curated interaction databases, through Pathway Commons

ARID3C interacts with ARID3A (IntAct/BioGRID) [PMID 28514442, 33961781]; ARID3B (BioGRID) [PMID 33961781]; C14orf119 (IntAct/BioGRID) [PMID 32296183]; CBX4 (IntAct/BioGRID) [PMID 32296183]; FAAP100 (BioGRID) [PMID 33961781]; OR2T1 (BioGRID) [PMID 33961781]; RNF4 (IntAct/BioGRID) [PMID 32296183]; SPRR2E (BioGRID) [PMID 33961781]; ZNF609 (BioGRID) [PMID 33961781].